# Increased Adipocyte Glucose Uptake MP:0030016

Organism: Mus musculus
Source: Enrichr library MGI Mammalian Phenotype Level 4 2024
Set type: genes associated with a phenotype
Resource: http://www.informatics.jax.org/

Genes (20):
Abhd6, Ank2, Crtc2, E2f1, Ehd2, Fabp5, Foxa3, Gatm, INS, Jmjd8, Mark2, Npy1r, Nr1d1, Pik3r1, Pparg, Prkca, Ptpn11, Tbc1d4, Tlr2, Trip10
